histone deacetylase binding
Rattus norvegicus, Gene Ontology annotations

Binding to histone deacetylase.

Identifier: GO:0042826
Parent terms: is a enzyme binding
Aspect: molecular function
Evidence codes: IBA biological aspect of ancestor; IEA electronic annotation; IPI physical interaction; ISO sequence orthology; ISS sequence or structural similarity

Genes annotated directly (24):
- Smyd4 (SET and MYND domain containing 4): enables, IBA
- Mecp2 (methyl CpG binding protein 2): enables, IPI with Hdac1 PMID:23671328; IPI with Hdac2 PMID:24441681
- Rara (retinoic acid receptor, alpha): enables, IPI with Hdac2 PMID:21383775
- Mef2a (myocyte enhancer factor 2a): enables, ISS; IBA; ISO
- Kat2b (lysine acetyltransferase 2B): enables, IPI with Hdac2 PMID:24526703; IEA; ISO
- Pkn1 (protein kinase N1): enables, ISS; ISO
- Hnrnpd (heterogeneous nuclear ribonucleoprotein D): enables, IPI with Hdac1 PMID:18413351
- Klf4 (KLF transcription factor 4): enables, IPI with Hdac2 PMID:19486889
- Rac1 (Rac family small GTPase 1): enables, IPI with Hdac3 PMID:22679019
- Cdc20 (cell division cycle 20): enables, IPI with Hdac6 PMID:19167333
- Ankra2l1 (ankyrin repeat family A member 2 like 1): enables, IEA
- Mta1 (metastasis associated 1): enables, IBA
- Atxn3 (ataxin 3): enables, IPI with Hdac3 PMID:17079677
- Ncor1 (nuclear receptor co-repressor 1): enables, IPI with Hdac3 PMID:17079677; ISO
- Nkx2-5 (NK2 homeobox 5): enables, IPI with Hdac5 PMID:19638401
- Dnmt1 (DNA methyltransferase 1): enables, IPI with RGD:1320331 PMID:12473678
- Parp1 (poly (ADP-ribose) polymerase 1): enables, IPI with Sirt1 PMID:19470756
- Srf (serum response factor): enables, IPI with Hdac4 PMID:12663674
- Brms1 (BRMS1, transcriptional repressor and anoikis regulator): enables, IBA
- Runx2 (RUNX family transcription factor 2): enables, IPI with Hdac4 PMID:20097749; IPI with Hdac8 PMID:25019367
- Mef2c (myocyte enhancer factor 2C): enables, ISS; IBA; ISO
- Mta2 (metastasis associated 1 family, member 2): enables, IPI with Hdac1 PMID:18413351; IBA
- Kctd21 (potassium channel tetramerization domain containing 21): enables, IBA; ISO
- Pkn2 (protein kinase N2): enables, ISS; ISO

Genes annotated directly: enables, ISO (61):
Dact1, Nrip1, Rbbp4, Hdac2, Nudt21, Hic1, Cry1, Ywhae, Mef2d, Chd5, Ciita, Rela, Traf6, Xbp1, Twist1, Mapk8, Per2, Gli3, Rbbp4l1, Hspa1b, Six3, Bcor, Bcl3, Hdac1, Nacc2,
Hsp90ab1, Suds3, Hspa1a, Thap7, Foxp3, Usf1, Jdp2, Sirt2, H1f5, Hif1a, Myocd, Hdac3, Phb1, Nkx3-1, Prdm1, Sp2, Tp53, Znhit1, Hdac4, Bhlhe41, Cbx5, C1h10orf90, H1f4, Kpna2l1, Rad9a,
Bex4, Nr2c1, Hdac10, Tal1, Hdac9, Hdac6, Camta2, Lpin1, Sfpq, Kpna2, Lef1

Genes annotated directly: enables, IEA; ISO (39):
- Hoxa10 (homeobox A10)
- Nr2e1 (nuclear receptor subfamily 2, group E, member 1)
- Tbx2 (T-box transcription factor 2)
- Zmynd15 (zinc finger, MYND-type containing 15)
- Akap8 (A-kinase anchoring protein 8)
- Hes1 (hes family bHLH transcription factor 1)
- Prkn (parkin RBR E3 ubiquitin protein ligase)
- Ikzf3 (IKAROS family zinc finger 3)
- Ddx20 (DEAD-box helicase 20)
- Ankra2 (ankyrin repeat family A member 2)
- Ywhab (tyrosine 3-monooxygenase/tryptophan 5-monooxygenase activation protein, beta)
- Lcor (ligand dependent nuclear receptor corepressor)
- Gmnn (geminin, DNA replication inhibitor)
- Wdtc1 (WD and tetratricopeptide repeats 1)
- Spi1 (Spi-1 proto-oncogene)
- Skor2 (SKI family transcriptional corepressor 2)
- Ankrd1 (ankyrin repeat domain 1)
- Chd4 (chromodomain helicase DNA binding protein 4)
- Hsp90aa1 (heat shock protein 90 alpha family class A member 1)
- Smg5 (SMG5 nonsense mediated mRNA decay factor)
- Sik1 (salt-inducible kinase 1)
- Tcf21 (transcription factor 21)
- Ccnd1 (cyclin D1)
- Gcm1 (glial cells missing transcription factor 1)
- Insm1 (INSM transcriptional repressor 1)
- Kat2a (lysine acetyltransferase 2A)
- Akap8l (A-kinase anchoring protein 8 like)
- Sp1 (Sp1 transcription factor)
- Hdac5 (histone deacetylase 5)
- Hey2 (hes-related family bHLH transcription factor with YRPW motif 2)
- Dhx36 (DEAH-box helicase 36)
- Tfap4 (transcription factor AP-4)
- Cebpb (CCAAT/enhancer binding protein beta)
- Rfxank (regulatory factor X-associated ankyrin-containing protein)
- Nipbl (NIPBL, cohesin loading factor)
- Ncor2 (nuclear receptor co-repressor 2)
- Bltp3a (bridge-like lipid transfer protein family member 3A)
- Cirsr (corepressor of RBPJ and splicing regulator)
- Zbtb7b (zinc finger and BTB domain containing 7B)

Genes annotated directly: enables, IBA; IEA; ISO (4):
Mef2b Mier1 Mier2 Phf6
